Organism: Arabidopsis thaliana
Source: Gene Ontology annotations
Aspect: molecular function
Evidence codes: EXP inferred from experiment; IBA biological aspect of ancestor; IDA direct assay; IEA electronic annotation; IMP mutant phenotype

Genes annotated directly (2):
- CDA1: enables, IDA PMID:10024464; EXP PMID:10469156; IDA PMID:27208239; IMP PMID:37334828; 2 more
- RARE1 (Pentatricopeptide repeat (PPR) superfamily protein): enables, IDA PMID:37263527; IBA

Genes annotated directly: enables, IEA; IBA (8):
- AT4G29570
- AT4G29580
- AT4G29600
- AT4G29610
- AT4G29620
- AT4G29630
- AT4G29640
- AT4G29650

GO term: cytidine deaminase activity
Catalysis of the reaction: cytidine + H+ + H2O = uridine + NH4 and deoxycytidine + H+ + H2O = deoxyuridine + NH4+.
Identifier: GO:0004126
Synonyms: (deoxy)cytidine deaminase activity
Parent terms: is a hydrolase activity, acting on carbon-nitrogen (but not peptide) bonds, in cyclic amidines; is a deaminase activity
